Relations of Homo sapiens ABCA12 in MSigDB transcription factor motif sets, through Pathway Commons

ABCA12 has its expression controlled by GATA1; GATA3; HNF4A; LMO2; TCF3; TP53.